Organism: Homo sapiens
Source: KEA3, STRING library
Content: functional partners from STRING

Associated proteins (1495):
INPPL1, ARL14, SHC1, GUK1, OCIAD2, TRAP1, CALM1, RBM47, FKBP9, SEMA6D, SCAMP3, DYTN, GYPA, ITGA3, PRKX, SLC45A1, EHBP1L1, SPAM1, RPS6KC1, SSH1, RALGPS1, RPS6KB1, MPP2, ROR1, SKP1,
SESTD1, FGFR3, UBE2D1, FXYD3, FGFBP1, PPP2R5A, WDR38, NEURL1B, EPHA7, MADD, TONSL, LEFTY2, PLCD3, CHMP3, RPTOR, SLC27A2, FKBP1A, PTPRR, ESRP1, PLCH1, DOK6, CLIC1, PPP1R16A, INF2, PKM,
ATCAY, RHBDL3, EIF4G2, IGHV4-38-2, BMP5, ATP13A4, RTL5, NFKBIA, FAM13B, CCDC141, KIFC2, BCL10, RBM23, STAT2, RGS9, FN1, HNRNPH1, KIF12, PLK1, KDM6B, IGLL5, GRB2, AP1M2, RAD51B, CBFA2T3,
TIE1, KIAA1614, RGS6, SGK3, DLGAP1, SMN1, POC1A, PKP1, GAS2L2, CASK, C4A, SGK2, RAB11B, PERP, TAB1, BRD2, PTPRN2, SMTN, BIN1, PTPN5, EVPL, CDKN3, PTPRN, TMPRSS11D, PTPRQ,
EPS8L3, YY1, PLXNB2, PTPRJ, GYS1, ARHGEF35, PLCL2, RPS6KA1, SEMA5B, LLGL2, UBE2E3, NGF, PCSK4, JUN, LIMA1, GAB1, SCEL, CD9, CD59, PPP1CB, SEC23A, TMPRSS13, RGS8, TNS4, MSRB1,
ADCY5, GDF3, RASA4, GDF6, LAD1, HNRNPH2, HNRNPDL, FURIN, GDF9, SSH2, BSG, CDH2, PXN, HMCN1, RAB25, DOK5, UBA7, ILK, SYNJ2, NRP2, EHBP1, IGHV3-11, INS-IGF2, CASR, RPL10,
PRKACA, CDH15, EGFR, ZMYND10, PTPRZ1, PAIP1, SPTBN1, C4B, IRS2, PATJ, ABI2, RERGL, MAPK1, SPECC1, GIPC1, SRSF5, SEMA3F, ALG1, LRRK1, RGS16, RANBP9, ARL5A, NODAL, IGF1, RNF43,
GDF10, SEC23B, GNAT1, SH3PXD2A, NHERF1, ADGRA3, ARL9, PPP6C, ITGBL1, WHRN, TENM1, GDF1, PIK3CD, ESRP2, DDR2, RAD51, NOTCH1, FAM174C, ARHGAP27, PLCG2, GJB3, GUCY1B1, CENPW, COBLL1, CHRNA3,
SEPHS1, GJA5, PHLPP2, ARHGEF40, RALB, RALA, PPL, VEGFA, UBE2Z, GDF5, DST, RIT2, SLC9A3, PAK3, MICAL3, UAP1L1, FUT3, PRKDC, PLXNB3, YWHAE, MPDZ, MIB1, EPHA3, YWHAQ, PPP1CA,
ANKHD1, SLCO1B7, TEK, SLIT1, PLCB4, RBM4, TAF6L, PRODH2, SRPK2, PTPN1, GOPC, ZNF341, PPP2R5C, PLCH2, RGS10, SP6, EPHB1, ITGB3, STK11, IGF1R, RASGEF1B, ERBB2, PTPRC, MICA, CDC42,
BOLA2, BAZ2A, SETD1B, CLIC2, PTPN9, GAB2, CTNNB1, NR3C1, ETNK2, TJP3, ARL17A, BPTF, GDF7, VAPA, PRSS8, TEX12, GRB14, MICAL2, GAPDH, ADCY6, RELA, PPEF2, ARHGEF5, MYOD1, EZR,
EGF, AXIN2, ECT2L, IGF2, EPHB3, DOCK4, HPS6, EGR1, FOXA1, PLEC, SAMSN1, BMP15, SDK2, VPS35, HNRNPF, MKNK2, POPDC1, MOSPD1, RPL10L, REM1, PTPRH, SEMA3D, SYK, FKBP6, UBE2L6,
ICAM1, CSNK2B, ESR1, CD109, CLDN4, FOXA2, PAG1, LRRC3B, ERBB4, HELZ2, ALG1L2, CNKSR2, SPINT1, NHERF2, MSRB2, NECTIN1, SHC3, SASH3, CLIP4, CLIC3, RASD2, KDM6A, BMP3, MERTK, PIK3CA,
ATP13A2, PPP2R5B, MRPL16, ITGB4, TTC28, PDPK1, CDKN1A, RGS11, IL6, RAP2C, SLIT2, IGHV3-43D, NME4, F2, PLEKHG4B, MICB, SLCO1B3, CIT, DCTN1, IL10, PIK3CG, ETNK1, OS9, SRP72, RAB42,
CDKN1B, AKT1, GAS2L1, PPP2CB, EFNA1, IGSF9, ELMO3, SEC61B, E2F3, LRP5, PTPN12, SHC2, HNRNPA2B1, PTP4A1, CFL2, NECTIN2, TRAF6, MOG, CRIP3, FLNB, UBE2A, HRH4, INSR, PLXNA4, SETD1A,
TPTE2, WAS, MAPK15, DLG5, SMN2, PDZD11, DOK4, KHDRBS1, AGR2, LIMD2, MUC4, MAPK3, BMP8A, BRD8, BRD3, TRIB1, PON1, ANKRD28, INPP5E, LMTK2, PPM1B, STEAP1, ARL8A, TYR, ARHGEF28,
GDF11, SFN, UBE2L3, INHBB, SETD2, SLIT3, CNKSR1, WNT5A, SMG1, CELSR1, ITGA2, PIDD1, DOK1, MAPK4, HGF, TSPAN1, FKBP3, PTPN13, VILL, CAT, YWHAG, PDZD7, GUCY2F, TP53RK, PDZRN4,
UGP2, APC2, NRARP, ITGA1, RHOC, HNRNPM, MAPK11, PRR15L, NUDT13, ARHGEF15, C8B, MOGAT2, INPP5B, PTPRM, BDNF, CCND1, SASH1, EPS8L2, RASD1, MET, PIK3C2A, LRIT3, CTLA4, DNAJC27, CHRNA10,
ITGB6, GAB4, MSRB3, SDF2, PTPRF, RGS5, ABI3, LMTK3, SYNJ1, DVL2, SRSF7, SLC37A1, EFNA2, CALML5, PPM1A, MICALL2, SSTR4, HTR3A, SIGLEC15, FRS3, SHC4, IARS1, CSRP1, RGS14, TSSK2,
TSPAN3, PTPRS, TP53, DYRK4, PPP3CC, NECTIN3, PARP6, KRT83, PLEK2, BMP8B, SMTNL2, FKBP14, MAP2K2, INPP5J, SH2D1B, CCNO, ERAS, ITGB5, KRT16, CETN1, HIPK3, RABL2A, SEMA3C, AR, DCN,
TGFB3, TIMELESS, ZNF622, IL16, UBE2T, ATP2C2, CLIC6, EIF4E, BAZ1B, MOSPD3, CLDN3, ITPR3, UBE2I, ALG1L1P, PLXNA3, ROR2, SMTNL1, RASGRF2, RUNX1T1, CHRNA6, DOK7, MYSM1, CUL2, RGS12, EPHA1,
RAB14, CHKB, HGFAC, VAV1, RGS1, C5, BCL3, EPB41, LONRF3, PLXNC1, HSP90AA1, DOCK6, RAB11A, JUNB, DLG3, SLCO1C1, SPTBN5, NFYB, SACK1E, SRSF3, CLK4, TEDDM1, LRFN4, ADCY7, RORA,
PTPN4, PLCL1, PPP3CA, HTR3C, RASGRP2, CHRNA4, HSPBP1, SOCS3, MPP1, PKLR, PLCB3, ARPC1A, BCL2L11, PI4KB, ERBB3, SMAD4, HYAL1, DUSP6, SLC33A2, NPR3, ATP7A, ANXA5, CORIN, MAP3K15, SEMA5A,
EIF4EBP1, STAT5B, NTF4, TNK1, NTF3, FLT1, ARL8B, ACTN3, ARL13B, FGFR1, MYO5B, CHRNE, RAC2, PKMYT1, YES1, UBE2J1, CYP2S1, CLK2, BMP10, NGEF, PAK2, STAT4, RBM5, TMED10, MACF1,
NHERF4, CLK3, FKBP11, AREG, GUCY2C, NTRK2, FKBP2, STAT5A, VRK3, GRM4, SIGLEC1, RHOBTB1, CDC42BPG, PPP4C, PARD6A, TRIB2, KRT8, KRT19, HYAL2, RHOJ, LRIG3, NEK2, FLNA, PAX8, PIM1,
LRRC3, ARF3, AP3M2, HTR3D, HMCN2, TESK2, SRSF9, NMRK1, HMMR, CHKA, ILKAP, GRAP2, UBE2K, TRIO, SEMA6A, SSH3, GUCY1A2, MPP3, TRAF7, PRPF8, MAP2K7, NRP1, ANKS6, DOK3, DRP2,
ITGB8, PLXND1, EPCAM, TGFB1, ITGB2, WAC, TRA2B, ARF1, CD44, EPO, LCP1, LEFTY1, EIF4G1, GRB10, ATOH1, DIRAS3, PTPRT, MAP2K5, ITSN1, PRKAB2, RAB12, BRD4, RHOB, SBK2, MBNL1,
MDM2, FKBP1B, PTPRK, GAS6, HNF4A, NF1, KDM5A, FLT4, JAG2, CLDN7, MRAS, COL5A2, HRAS, APOBEC3B, RRAS2, TRAF4, SNAI2, CHRNA1, BMP4, CSRP2, ITPKB, RESP18, ARF4, EPS8L1, NET1,
HIF1A, DGAT2L6, PDGFRB, UBE2O, LNX2, THAP9, SRPK3, VASP, ARL1, PTPN6, SEMA6B, GRM6, GAS2, NECTIN4, VEGFC, CD24, CALM3, CERS1, DVL3, SIRT6, MCL1, IL22RA1, PTPRE, SPTB, ENAH,
PPP2R5D, SEMA4A, PPM1G, RRAS, BAZ1A, PKP2, BMP6, DAB1, CHRNB3, EHF, SMARCD3, RHOT1, RGS2, RAB2B, LGR5, RND2, C19orf48P, RHOA, MAPK7, SRPK1, GOLM2, RHOH, PTPN22, MON1A, YWHAZ,
OCRL, DERL1, DDR1, BROX, TAF7, EFNA3, FMN2, RASGRP3, DOC2B, HSP90B1, SPDEF, UBE2C, KIF20A, YWHAB, PIK3C2G, ACTN4, RGS4, USH1C, RAB39A, FRS2, EFNB1, ALDH18A1, MAL2, TRRAP, TBKBP1,
MAPK13, TRIM23, TFF1, SRC, TNS1, FZD10, TMEM184A, SYNE1, ARHGEF25, RET, RAP2B, PRSS22, PDP2, LSR, SRSF4, PENK, UBE2E1, KALRN, TACSTD2, TPTE, EPPK1, IGSF9B, ROBO4, FA2H, BTK,
PLCE1, CTTN, RHOV, FERMT1, U2AF1, STAT6, ZEB1, EYS, UBE2U, PI4KA, ITSN2, UBE2D4, PLXNA1, RBM6, CSRP3, PEAK1, SIL1, SPRY2, RND3, FKBP10, ZACN, ACTN1, UBE2B, BSN, STK40,
FGFR2, ALB, UBE2D3, RASA3, PRKACB, WWOX, MCF2L2, PRKAA2, EPHA4, PRKAB1, UBE2N, PTPN21, RNASEL, CSF1, PRKACG, BICC1, ADCY1, GDF15, SLCO1B1, USH2A, HSPG2, GPRC6A, BMP2, RIPK4, UBE2S,
SDK1, ADAR, RHEBL1, PLS1, ARL11, HSD11B2, PARD6G, NTRK1, PARD6B, PPM1D, PTPN7, EPHA5, PTPRG, PPTC7, EPN3, ARHGAP35, LONP1, ARHGEF26, IGHV3-15, UPRT, LDB3, ARHGEF19, CTSC, GYS2, EFNA4,
GRIP2, SEMA6C, C1S, KIT, APC, OVOL1, PPM1L, MAPK14, NTRK3, IGDCC3, VEPH1, SHROOM3, SEMA3E, GRAP, INS, KIF16B, UBE2G1, CCDC106, OPRK1, RAC3, GUCY2D, ST14, KIF6, INTS10, TM4SF18,
INHBE, PTPN20, INSRR, DUSP7, CDHR5, KIF1C, ASB14, ALDH3A1, NPRL2, GPN2, TSSK4, CELF1, CHRNB1, FKBP1C, PIK3C3, PIGA, FOXC1, TAMALIN, PTPN11, RERG, AMH, ALG2, TRIB3, NRAS, MMP9,
RPS6, CLK1, SRSF2, FMN1, ITGB1, SRP9, CYTIP, FKBP5, LRGUK, FKBP7, MED15, CHRNB4, RAD51D, ATXN2, ARHGEF16, UTRN, ARL5B, FKBP4, MEDAG, CAMK2D, ADCY8, BCL2L1, TSSK1B, MAPKAPK3, RGS13,
RASL11A, EP300, LRRC61, CAMKV, TAS1R1, NIM1K, ARL17B, LAMA3, PIK3CB, HSP90AB1, CPLANE2, PLCZ1, KDM5C, BAZ2B, GRID2IP, GUCA1C, DNAH12, ATOH7, TLR2, CAPN8, VWA7, DMC1, ARHGAP5, TAS1R3, SEMA4D,
ADCY3, MAP3K6, GUCY1A1, ITGAV, KIRREL1, JUP, YBX1, PPP1R14D, CBLC, IP6K3, UBE2R2, MYO1D, TRAIP, PPM1E, EPHB2, SRMS, PROM2, ARF5, TFAP2A, ERLEC1, WDR64, GAS2L3, MSTN, FADD, TPR,
RAC1, C1R, TYRO3, TSSK6, COL17A1, ZFYVE1, KIF13A, UBE2W, RHOG, KHDRBS2, PTPN3, PLS3, ITGA8, PTPRD, PTK6, ABI1, SPINT2, NMRK2, APOBEC3G, AKAP13, DESI1, SEMA3A, MTOR, ZNF185, MCF2,
RAP1B, PLCB1, CFP, PLEKHG4, EPHA6, NFYA, CFLAR, MIB2, ANKS1A, PALS2, PPP5D1P, FBXL13, NCK1, CARD11, AXL, RGS3, ARL10, MYD88, SIX5, MSLN, CD22, RAPH1, RHOBTB3, SRSF6, UBE2D2,
CREBBP, PIM3, RAPGEF1, ANKRD50, MYO6, FOXQ1, TMEM139, HTR3B, MBP, DVL1, CBLB, MAP2K1, CTNND1, ARL4D, VPREB1, TRAF3, FLT3, GRM7, ATAD2B, TAF7L, PARD3, SPDYA, MUSK, KIF5B, RASA4B,
PDGFRL, TSSK3, UCK1, DIRAS2, SIRT7, KHDRBS3, RALGPS2, CASKIN2, RAP1A, EFNB3, GIPC3, GRM5, CHRND, FRAT1, SRSF1, EFNB2, RHEB, CLMN, ANKRD22, LRRK2, NPR2, BMP7, AZI2, CHRNG, TPBG,
CASP3, RIT1, PIK3R1, DIRAS1, CAMK1G, PTPN18, PIK3C2B, PAK4, PLCD1, GRB7, HGS, PLG, PAK1, PLXNB1, MYO9A, INHA, MELK, WNT5B, PASK, RASAL1, PDGFRA, ENTPD8, RHOD, NYX, LGR4,
SACK1H, NPR1, TMEM131, SHANK2, JAK2, CTRC, FZD8, GRIP1, CDC37, RBFOX2, SLC67A1, DUSP4, SLC9C1, CHRNA9, FKTN, PDP1, UAP1, INHBC, ANKFY1, PDLIM1, CD99, OPRL1, ESPN, AXIN1, CLIC4,
ITPKC, SEMA4F, CEACAM6, ADCY9, ARL16, INPP5K, STAT1, CBFA2T2, PTPRB, VAPB, STUB1, MCF2L, ATR, CHRNB2, FN3K, KIF13B, ARL4C, SLC11A2, FKBP15, KIAA1755, CFL1, MAP3K5, CLIC5, PTPRO, LAMB3,
DNAJC10, STAP2, TLR4, SEMA4B, ACTN2, PDZD2, DHFR, GAK, SLC11A1, MICAL1, SOCS1, EDDM3A, DSP, PLCD4, BUB1B-PAK6, GRM8, ARHGAP15, RGS18, SEMA3B, DSTN, PTK7, A1BG-AS1, PGBD5, RAP2A, RND1,
ANKRD17, TNK2, ARF6, RHOT2, NUMB, ALG11, LCP2, ADCY10, SLAMF1, PTEN, ALK, CDC34, SEMA3G, WASL, ENO2, MAP3K14, SLC2A1, KLF5, JUND, USP32, MYCBP2, GATA6, RGS19, PLXNA2, HUNK,
NME8, CRKL, CDC37L1, SF1, B3GNT3, GRM3, CASP2, PPP5C, PDZK1, PKP3, CD46, RHOU, CHRNA2, FMNL1, CAMK2B, RAD51C, PRKAA1, RYK, MUC1, CD4, BIRC6, SEMA4C, RHOF, UCKL1, REM2,
RAB4B, CDKN2A, S100A14, SERPINB5, EPHA10, TAS1R2, ATP7B, UCK2, PI3, SH2D1A, CRIP2, SEPHS2, MYO9B, EPHA2, CNKSR3, KLF6, DERL3, WEE2, STAT3, TRIM29, NDUFB11, NPTN, MST1, SAMD5, HTR3E,
GRM2, CDK4, MPP7, ANO9, STYK1, TNF, HSPA8, ENTPD2, RASL10A, SLC33A1, LRRC3C, ST3GAL4, SLC9A2, TTBK2, PTPRA, ITPKA, PLCB2, PPEF1, CSF1R, BLNK, TESK1, APEH, SPTBN2, MAG, PTPN14,
WEE1, PLGLB1, ROS1, GEM, HACE1, SYNJ2BP, GDF2, RAB7A, ELF3, L3MBTL1, ADCY2, RASGRP1, XIAP, RASL12, LONRF2, VAV3, CETN2, MPP4, RASGRP4, RGS7, RAB2A, HNRNPA1, SLC2A9, AGRN, RGS17,
PIM2, CRK, PLCG1, INPP5D, RGS21, RAB39B, CDH16, ANKS1B, CDHR4, DCBLD2, DUSP9, EIF4G3, ITGA5, MRPL55, CDCP1, ARL15, RNF123, TMF1, SHANK1, ITGAM, PAPLN, GTF2A2, SPTBN4, SEMA4G, ATP13A5,
PPP2R5E, EPOR, TNS3, TYROBP, KDR, LRIG1, MISP, YWHAH, FLNC, MAGI3, KPNA7, CAMK2G, TNS2, SRP14, ZFYVE19, EPHB6, RABL2B, POC1B, EGFLAM, CDH1, RBBP8NL, SH3PXD2B, UBE2E2, CARD14, PARD3B,
ARL5C, EVPLL, CASKIN1, CASP9, PPM1N, MYF5, PLEKHG6, SYNE2, SEMA7A, PP2D1, ARL6, LRIT1, RASL10B, IPCEF1, DUSP2, CXCR4, MKI67, GRM1, ANKRD52, PTPN2, CPNE7, ITGA6, RRAD, OGT, PTPRU,
PCSK9, IP6K1, GRAPL, HPN, TTN, PPM1K, MYC, INHBA, RASGRF1, KRT81, DOK2, RAB4A, FRMPD2, MAPK12, PPP1CC, MPI, ENO1, KIFC1, CHRNA5, BOLA2B, CRIP1, GIPC2, APBB1IP, PTBP1, EPHA8,
CBL, VAV2, SCRIB, REST, LRRC26, IRS1, AQP4, SOS1, SNAI1, RHOQ, ITGB7, ARL3, FGFR4, KRT7, SLC44A4, EPHB4, CARD10, FKBP8, PALS1, GPR39, RASA2, MUC5B, SDC1, ATXN2L, ACTB,
DMD, ABL1, SOS2, ATP13A3, RHOBTB2, DNAJC6, PHLPP1, MAPK6, MICALL1, PPP2CA, PPP3CB, IRS4, TMPRSS15, YY2, NUMBL, CDON, ADCY4, TMEM132A, RABGEF1, PAK5, EML4, SRF, PTK2, DERL2, SPECC1L,
KRAS, RGS20, PTPN23, PDZRN3, TGFB2, MORN1, SMAD3, HNRNPC, FRAT2, BRDT, DAB2, XRCC3, PPM1F, RASL11B, AHNAK, ARL4A, LNX1, EFNA5, ECT2, CALU

Kinase: MST1R (macrophage stimulating 1 receptor)
